hsa-miR-3191
Homo sapiens, Harmonizome dataset TargetScan Predicted Nonconserved microRNA Targets

Link: http://www.targetscan.org/cgi-bin/targetscan/vert_70/targetscan.cgi?mirg=hsa-miR-3191
Set type: microRNA
Association: target gene-microRNA associations predicted using nonconserved miRNA seed sequences
Measurement: association by computational motif search

Genes (388):
GABRG3, CPT1B, LIMS2, MMAB, DDX31, ZNF652, FBLN1, CNIH3, TRPM2, B4GALNT1, KCTD5, MARCHF10, SLC34A1, PCDH1, AKR1B1, ERN1, GJB6, HOXC9, E2F5, CDC45, HBEGF, FOXP3, SPHK2, GTPBP2, NIPA1,
HAUS5, PTPRF, TRIM27, ARHGEF11, TBC1D16, RGS9BP, UCKL1, PHF24, STPG1, BRSK1, SLC5A5, FGF18, NFKB2, RAX, LCN6, FBLN2, EVL, TMEM125, TRPC5OS, SERTM1, TNS1, CEACAM4, FSCN1, VASN, WDR59,
KCNA6, DUSP15, ISLR2, ADAM12, BRICD5, GPRIN1, GRIN2D, LIF, NIPAL3, ELF3, PALM, SHISAL1, GPX3, RAP1GAP, PMM1, TBKBP1, IMPDH1, ABO, NDE1, PXN, CDCA4, SLC2A6, PNPLA3, PI3, SLC7A5,
POFUT2, SPIB, KLHDC7B, SLC8A2, TRAPPC10, TOMM40, MYO1H, FIBCD1, PREX1, MMP17, BRD1, SPPL2B, NRSN2, RBM19, RUVBL1, PIEZO1, FN3K, GRIN1, CD79B, FHIP1A, PSKH1, CDSN, TFF1, ARF1, SPIRE2,
DPP9, CARM1, RAB11B, DTYMK, CDC42EP4, IGF2, WNT7B, MID1IP1, EXOSC1, DTD2, NLN, PRX, IGSF9B, VENTX, ALX4, HS1BP3, SLC1A5, RNASEH2C, MOB3C, UNC5A, HMGA1, BCL7B, LRATD1, NHLRC4, BCL9L,
CHID1, ARFGAP1, NDUFA11, DOT1L, SLC22A17, MBD6, ATXN2L, ABR, ESPN, TTC38, MORN4, SENP5, MIOX, DUOX2, CSDC2, CYTH4, DLGAP4, ARC, USP4, CLDN19, E2F3, STUB1, ZBTB7C, ZNF641, CDHR1,
RBKS, PITPNM3, RNF126, PEX11B, NSMAF, NDOR1, CCDC85C, NAA60, RANGAP1, MESP1, ACSF3, SPRYD3, CWF19L2, TADA2B, RTL3, CD300LF, FXYD6, KCNT1, RAX2, PCDH10, DSCR4, MBD3, COL4A2, VSX2, NFIB,
ZNF275, TRAM1, ZNF609, TRPV3, ATP1B2, CYP2F1, TRIM5, CAMK2B, SHOX2, CLEC1A, ABHD12, DPP9-AS1, DPYSL3, RIMBP3, KRT80, GPSM1, C1QL4, PIGZ, EPB41, WWC1, CIT, KIF16B, PRCD, MKNK2, ARHGAP45,
RPEL1, STIP1, WWP2, SAMD4B, GRIK3, EPB41L1, KRTAP4-7, ARL6IP1, ATAD3C, BCL2A1, DNAJC18, PRIMA1, MVB12B, MXRA8, TRIM31, SYN3, KCNH3, FHL5, GLTP, TECRL, MALL, SCRN1, FXN, PHKA1, COG8,
FOXE3, SPATA31A6, SPATA31A5, SPATA31A3, ADI1, SPATA31A7, RICTOR, SPATA31A1, NCCRP1, ERLIN1, SBSPON, RPE, SARS2, ACTR2, PDF, ZC3HAV1, PDE8B, CSNK1D, A1CF, NOL12, KRTAP13-1, TIA1, NFATC1, UPF1, COG3,
APC2, GNG7, LYRM2, SLC25A10, PDE6G, DERL3, CRIPTO, MLLT11, MSI1, GRAMD2A, FLT3LG, ANO1, AMER2, MPC1, PURB, KLHL26, XYLT1, CHUK, NCOA5, ZNF493, PHTF2, HS6ST1, CALB1, ZDHHC3, CS,
SIDT1, BCAN, FOXO4, CXCR3, TMPRSS6, ZFTA, ZNF664-RFLNA, SLC25A32, SLC17A7, CLEC17A, IWS1, ARL8A, ESCO2, HNRNPA2B1, RFLNA, DNAJC15, RTL4, AMBN, SGSM1, SEMA6B, KSR1, SLC25A48, YTHDC1, PRSS58, SRP19,
ASB15, XAF1, RET, IGFBP4, CHL1, ELL2, FLT3, NALF1, DRG2, FLT1, SMARCD2, TTLL5, CD19, ZDHHC22, LNPEP, F2R, SERPINB7, RAB8A, RIPK2, KCTD15, TPSD1, CYP20A1, BCAM, CLPTM1, TRMT13,
PINLYP, KIF26A, APOM, UQCC3, TMCC1, OGDH, GABRB1, COL4A5, DCLK2, RAB40C, AQP2, KCNC4, ABHD2, LARP4B, RBM27, AGAP2, SIT1, IP6K2, FUT8, DHRS9, AMACR, PATE3, KRT39, HGH1, GAPVD1,
MOB1B, FOXM1, PRKCG, VWA5B2, ATP2B2, SOCS4, MBD3L1, NHLRC1, ZNF579, SERPINA10, SCN3A, AK2, PRCP, ZNF670, HSPB8, TMEM150C, MZT2A, TTPAL, NDUFB5, LRRC8A, ALPI, MZT2B, TBL1XR1, DTWD1, PAX5,
ZBTB21, CNTN3, EXOSC2, DELE1, SNTB1, TMEM67, TMEM121B, FNDC10, ENY2, YKT6, ELK3, PAIP2, PSMD10
